Organism: Caenorhabditis elegans
Source: WormBase phenotype annotations

Genes whose perturbation gives this phenotype (1):
- fln-2 (Calponin-homology (CH) domain-containing protein;Filamin-A;ZM domain-containing protein): (allele) WBPaper00058832

Phenotype: pathogen infected pharynx decrease
Animals exhibit a lesser extent of pathogen invasion into the pharynx compared to control.
Identifier: WBPhenotype:0001723
Parent terms: is a pathogen infected pharynx variant
